Phenotype: lysosome-rich enterocyte
Species: Danio rerio
Database: ZFIN single-gene phenotypes, by affected structure or process
Description: Enterocytes that possess a large supranuclear vacuolar system that preferentially internalize dietary protein via receptor-mediated and fluid-phase endocytosis for intracellular digestion and trans-cellular transport. In zebrafish these cells are located in the posterior region of the mid intestine throughout life. In mammals they are found in the ileum pre-weaning and later are replaced by mature enterocytes .
Identifier: ZFA:0005942
Parent terms: is a enterocyte
Aspect: zebrafish anatomy

Genes whose perturbation gives this phenotype (4):
- amn (amnion associated transmembrane protein): (protein import decreased occurrence) amn<pd1189/pd1189> ZDB-PUB-190903-3
- dab2 (DAB adaptor protein 2): (transport decreased occurrence) dab2<pd1162/pd1162> ZDB-PUB-190903-3; (protein import decreased occurrence) dab2<pd1162/pd1162> ZDB-PUB-190903-3
- cubn (cubilin (intrinsic factor-cobalamin receptor)): (protein import decreased occurrence) cubn<pd1169/pd1169> ZDB-PUB-190903-3
- tpte (transmembrane phosphatase with tensin homology): (apical part of cell decreased width) tpte<ou1003/ou1003> (RW) ZDB-PUB-220914-1; (decreased height) tpte<ou1003/ou1003> (RW) ZDB-PUB-220914-1; (basal part of cell decreased width) tpte<ou1003/ou1003> (RW) ZDB-PUB-220914-1; 3 more
